Organism: Homo sapiens
Source: KEA3, The Kinase Library library
Content: substrates predicted from peptide-array kinase motifs

Predicted substrates (909):
AATF, ABCB1, ABCC4, ABI1, ABI2, ABLIM1, ACAP1, ACD, ACIN1, ACTA1, ACTA2, ACTB, ACTC1, ACTG1, ACTG2, ACVR1, ACVR1B, ADAM10, ADAR, ADCY2, ADRA1A, ADRA1D, ADRB1, AFAP1L1, AFDN,
AGMO, AGPS, AHNAK, AICDA, AK1, AK2, AK3, AKAP12, AKAP5, AKT1, AKT1S1, AKTIP, ALDOA, AMER1, AMOT, AMOTL2, ANKRD33B, ANLN, ANXA1, ANXA2, APLP2, APOBEC3B, APOBEC3G, APP, ARAP3,
ARHGAP17, ARHGAP18, ARHGAP21, ARHGAP32, ARHGEF26, ARMC1, ARNT, ARPC4, ARPC4-TTLL3, ARVCF, ASAP1, ASIC2, ASPM, ASPSCR1, ASRGL1, ATF1, ATG5, ATM, ATOX1, ATP8B1, AURKB, AURKC, BAD, BAG3, BAG6,
BAHD1, BAIAP2L1, BAX, BCAR1, BCAR3, BCL11A, BCL11B, BIN2, BLM, BLVRA, BMPR2, BNIP3, BORCS6, BPTF, BRAF, BRCA1, BRWD3, C2CD2L, CABLES1, CACNA1B, CAMSAP3, CAPN1, CAPN13, CAPN15, CAPZB,
CARD9, CARHSP1, CARMIL1, CASKIN1, CASKIN2, CASP3, CASR, CAVIN3, CBFA2T2, CCDC6, CCDC85C, CCDC9, CCNY, CCPG1, CCR5, CCT3, CCT6A, CCT8, CD36, CD5, CD7, CDC42EP1, CDCA2, CDCA3, CDCA5,
CDCA8, CDK11B, CDK16, CDK17, CDK2, CDK5, CDK5RAP2, CDK7, CDKN2A, CDR2L, CEP131, CEP170, CEP41, CEP72, CGN, CHAF1A, CHAF1B, CHD1, CHD8, CHEK2, CHRM1, CIC, CLCN1, CLCN2, CLCN7,
CLK2, CLSPN, CNOT12, COBLL1, CPOX, CREB1, CREBBP, CRTC3, CSNK1D, CSNK2B, CSPG4, CTBP1, CTNND1, CTPS1, CTTN, CTTNBP2NL, CUX1, CXADR, CYBA, CYBRD1, CYFIP1, CYP2E1, CYTH2, DAB2, DAB2IP,
DAPK3, DAPP1, DBNL, DCAF1, DCBLD1, DCBLD2, DCLK2, DCLRE1C, DCP1B, DDX1, DDX17, DDX46, DENND1C, DENND2C, DES, DGAT1, DHCR24, DHRS11, DIAPH3, DIP2A, DIP2B, DIP2C, DLG1, DLG4, DLGAP4,
DNAJC6, DNMT1, DOCK10, DOCK5, DOCK6, DOCK7, DRD2, DSP, DUSP11, DYRK2, EAPP, ECE1, ECT2, EEF1A1, EEF1A2, EEF2K, EGFR, EHD1, EIF1, EIF1B, EIF2AK2, EIF3F, EIF4A3, EIF4B, EIF4E,
EIF4G1, ELFN1, EMD, EMSY, ENDOG, EP300, EPB41L4B, EPPK1, EPRS1, EPS15L1, EPS8, EPS8L1, EPS8L2, ERBB2, ERBB4, EVA1B, EXOC2, EZR, F11R, FAM168B, FARSA, FASN, FBRS, FBXW7, FERMT3,
FGA, FGF1, FGF2, FHDC1, FHL1, FHOD1, FLII, FLNA, FLOT1, FMNL2, FOXA2, FOXG1, FOXO3, FRMD4B, FRMD5, FRYL, FSCN1, FTSJ1, FYB1, GANAB, GAPDH, GARRE1, GCLM, GDI2, GGCX,
GIPC1, GIPC3, GMIP, GMNN, GMPR2, GNS, GOLGA4, GPATCH8, GPKOW, GPRIN1, GPX1, GRK5, GSDME, GSK3A, GTSE1, H1-2, H3-3A, H3-3B, H3-4, H3-7, H3C1, H3C10, H3C11, H3C12, H3C13,
H3C14, H3C15, H3C2, H3C3, H3C4, H3C6, H3C7, H3C8, H4C1, H4C11, H4C12, H4C13, H4C14, H4C15, H4C2, H4C3, H4C4, H4C5, H4C6, H4C8, H4C9, HABP4, HASPIN, HAUS8, HCN1,
HECW1, HIPK1, HIPK2, HIPK3, HMG20A, HMGA1, HNF4A, HNRNPA1, HNRNPA1L2, HNRNPA2B1, HNRNPA3, HNRNPF, HNRNPL, HOMER3, HOXA5, HOXA9, HSD17B4, HSF4, HSPB8, HUWE1, HYCC2, ICAM3, IDH1, IDH2, IL24,
IL2RA, IL4R, ILDR1, ILF3, ILK, INCENP, INF2, IQGAP3, IRAK1, IRAK4, IRS1, IRS2, IRS4, ITGB3, ITGB4, ITSN2, JMJD6, JPH1, JUND, JUP, KANK1, KATNA1, KCNA5, KCNC4, KCND3,
KCNH2, KCNJ1, KCNJ12, KCNJ8, KCNQ1, KCNQ2, KCNQ3, KCTD10, KDM5A, KHDC3L, KHDRBS1, KIAA1549L, KIAA1671, KIAA1958, KIF13B, KIF14, KIF23, KIF24, KIF2A, KIF2C, KIF3A, KIF4A, KIRREL1, KLF2, KLF4,
KMT2B, KPNA2, KRIT1, KRT18, LAMTOR1, LARP4, LEMD2, LIG3, LIMA1, LIMK1, LIMK2, LIMS1, LIX1L, LMNA, LMNB1, LMNB2, LPAR1, LRCH2, LRP6, LRRFIP1, LZTS2, MAFG, MAGI3, MAP3K1, MAP3K11,
MAP3K20, MAP3K7, MAP3K9, MAP4, MAP4K1, MAP7, MAP7D3, MAPK10, MAPK13, MAPK14, MAPK15, MAPK8, MAPK9, MAPKAP1, MARK2, MARK3, MARVELD2, MASTL, MAZ, MBP, MCMBP, MCRS1, MDC1, MDM2, MED29,
MEPCE, MICAL1, MICALL2, MISP3, MLLT1, MMP14, MOB1A, MOB1B, MOSPD3, MPHOSPH6, MPHOSPH9, MRE11, MSH6, MSN, MSX2, MTA1, MTMR1, MTMR10, MTSS1, MTSS2, MYBPC2, MYBPH, MYCT1, MYH1, MYH13,
MYH2, MYH4, MYH6, MYH7, MYL9, MYO10, MYO18A, MYO1G, MYO9B, MYOD1, MYOF, N4BP1, NAA30, NAP1L1, NAV1, NAV3, NCF1, NCF4, NCKAP5L, NCOR2, NDE1, NDN, NDRG1, NDRG2, NDRG3,
NEB, NEDD1, NEDD4L, NEK3, NEK6, NEO1, NF1, NHERF1, NHS, NHSL1, NHSL3, NIFK, NLGN4X, NOLC1, NONO, NOP16, NOP2, NOX5, NOXO1, NPAT, NPM1, NPM3, NPR1, NQO1, NR1I3,
NSD1, NUCLEOLIN, NUMA1, NUMB, NUP133, NUP153, NUP210L, NUP35, NUP93, NUP98, OBI1, OSBP, OSBPL10, OSBPL1A, P2RY2, P4HA1, P4HB, PA2G4, PABPC1, PABPC3, PACSIN2, PAK4, PAK5, PAK6, PALM2AKAP2,
PARVA, PARVB, PCBP1, PCF11, PCGF2, PDCD10, PDCD6, PDE3A, PDGFRA, PDLIM3, PDLIM5, PDPK1, PDX1, PER1, PFKFB2, PHB1, PHF12, PHF2, PHF3, PHF6, PHIP, PHLDB2, PHLPP1, PHRF1, PI4KA,
PI4KB, PIGB, PIMREG, PINK1, PIP4K2A, PIP5K1C, PITPNA, PITPNB, PITPNM1, PKP1, PKP2, PKP3, PKP4, PLA2G4A, PLD1, PLEC, PLEK, PLEKHA3, PLIN4, PLK1, PLP1, PLXNB1, PML, PNP, POF1B,
POLD2, PPFIBP2, PPHLN1, PPIP5K1, PPIP5K2, PPL, PPM1H, PPP1R11, PPP1R13B, PPP1R14A, PPP2R5C, PPP2R5D, PRAG1, PRC1, PRDM2, PRKAB1, PRKACA, PRKACB, PRKACG, PRKDC, PRR5L, PRRC2A, PRRC2C, PSD4, PTGDR2,
PTP4A1, PTP4A2, PTPN1, PTPN23, PTPN6, PTTG1, PUM1, PUM2, PUS7, RAB10, RAB11A, RAB11B, RAB23, RAB25, RAB3GAP1, RAB44, RAB5B, RACGAP1, RACK1, RAF1, RAI14, RALGAPA2, RANBP2, RAPH1, RASA1,
RASAL3, RASGRP1, RASGRP2, RASGRP3, RASSF1, RB1, RBBP6, RBM25, RBM34, RCC2, RDH14, RDX, REEP3, REPS1, REXO2, RFX7, RGPD1, RGPD2, RGPD4, RGPD5, RGPD6, RHPN2, RIC3, RICTOR, RIGI,
RIN3, RING1, RIPOR2, RIPOR3, RNF169, RNF31, RPL15, RPL18, RPP38, RPS15, RPS2, RPS3A, RPS7, RPTOR, RRAS, RREB1, RTN2, RUNX1, S1PR1, SACK1F, SAPCD2, SASH1, SATB1, SBDS, SBF1,
SBF2, SBNO1, SCAMP4, SCN1A, SCRN2, SCYL1, SCYL2, SECISBP2L, SELP, SENP1, SEPTIN2, SEPTIN7, SETD1A, SF3B1, SFRP4, SH2B1, SH2D4A, SH2D4B, SH3RF2, SHANK3, SHB, SHC1, SHFL, SHROOM2, SHROOM3,
SIAH1, SIK3, SLA2, SLAMF6, SLC12A1, SLC12A2, SLC12A7, SLC1A3, SLC20A1, SLC20A2, SLC45A4, SLC49A4, SLC4A1, SLC9A1, SLK, SLX9, SMARCC2, SMCR8, SMPD3, SNAPIN, SNRK, SNX1, SOCS6, SORBS3, SPAST,
SPATS2, SPCS2, SPIRE2, SPN, SPRY2, SPTBN1, SQSTM1, SRF, SRP72, SRPK2, SRRM1, SRRM2, SRRM3, SRSF1, SRSF2, SRSF8, SSH3, STIM1, STK10, STK11, STK24, STK26, STK3, STK38, STK38L,
STRN3, STRN4, STX4, STXBP3, SUCLG1, SUGT1, SUN1, SUPT16H, SYK, SYNE4, SYNM, SYNPO, SYT6, TACC2, TACC3, TAF4, TAGLN2, TAGLN3, TAMALIN, TANC2, TAOK1, TBC1D1, TBC1D4, TBC1D5, TBL1X,
TBX3, TBXA2R, TCF20, TCF3, TCOF1, TERF1, TERT, TFAM, TGFBR1, TGM3, THOC5, TJAP1, TJP1, TJP3, TKT, TMEM169, TMEM209, TMEM237, TMEM87B, TMPO, TNFAIP3, TNK2, TNNI3, TNNT2, TNRC18,
TNRC6B, TNS1, TOPORS, TOR1AIP1, TP53, TPD52L2, TRA2B, TRAM1, TRIM2, TRIM24, TRIM28, TRPC1, TRPM7, TRPM8, TRPV6, TRRAP, TRUB1, TSC1, TTBK1, TTC39B, TTF1, TTI2, TTK, TTN, TUBA1A,
TUBA1B, TUBA1C, TUBA3C, TUBA3D, TUBA3E, TUFM, UBASH3B, UBE2O, UBR5, UBXN1, UIMC1, ULK3, UNG, UNK, USP24, USP32, USP35, USP43, USP47, USP6, USP7, UTP15, UTP20, VAPA, VDAC1,
VDAC2, VDAC3, VDR, VEPH1, VHL, VIL1, VIM, VTN, WDR11, WDR13, WDR62, WIPF2, WRNIP1, WTAP, YAP1, YBX3, YTHDF3, ZBTB48, ZBTB7A, ZC3H12A, ZC3H13, ZC3HAV1, ZCCHC17, ZDHHC8, ZFYVE26,
ZMAT1, ZNF24, ZNF318, ZNF335, ZNF574, ZNF608, ZNF609, ZNF687, ZNF830

Kinase: MEKK6 (mitogen-activated protein kinase kinase kinase 6)
